Organism: Homo sapiens
Source: Rat Genome Database disease ontology annotations
Evidence codes: IAGP association of genotype and phenotype

Genes annotated directly (1):
- CRPPA (CDP-L-ribitol pyrophosphorylase A): IAGP from ClinVar; IAGP from OMIM; IAGP from ClinVar PMID:16199547; 7 more

Disease: congenital muscular dystrophy-dystroglycanopathy type A7
A congenital muscular dystrophy-dystroglycanopathy type A that has material basis in homozygous or compound heterozygous mutation in ISPD on 7p21.2-p21.1.
Identifier: DOID:0111234
Synonyms: congenital muscular dystrophy-dystroglycanopathy A7; congenital muscular dystrophy-dystroglycanopathy with brain and eye anomalies, type A7; MDDGA7; muscular dystrophy-dystroglycanopathy (congenital with brain and eye anomalies), type A, 7; Walker-Warburg syndrome or muscle-eye-brain disease, ISPD-related
Parent terms: is a congenital muscular dystrophy-dystroglycanopathy type A
